Organism: Mus musculus
Source: Rat Genome Database disease ontology annotations
Evidence codes: IAGP association of genotype and phenotype; ISO sequence orthology

Genes annotated directly (7):
- Sox10 (SRY (sex determining region Y)-box 10): IAGP from MouseDO; ISO PMID:23643381
- Fgfr1 (fibroblast growth factor receptor 1): ISO from CTD; ISO from ClinVar PMID:25741868
- Wdr11 (WD repeat domain 11): IAGP from MouseDO
- Tcf12 (transcription factor 12): ISO from ClinVar PMID:25741868
- Sra1 (steroid receptor RNA activator 1): ISO from ClinVar
- Pnpla6 (patatin-like phospholipase domain containing 6): ISO from ClinVar PMID:25741868
- Spry4 (sprouty RTK signaling antagonist 4): ISO from ClinVar PMID:25741868

Genes annotated directly: ISO from CTD (4):
- Chd7 (chromodomain helicase DNA binding protein 7)
- Fgf8 (fibroblast growth factor 8)
- Prok2 (prokineticin 2)
- Prokr2 (prokineticin receptor 2)

Disease: Kallmann syndrome
A hypogonadotropic hypogonadism with a defective sense of smell (anosmia or hyposmia).
Identifier: DOID:3614
Synonyms: anosmic hypogonadism; anosmic hypogonadisms; anosmic idiopathic hypogonadotropic hypogonadism; De Morsier-Kallman's syndrome; dysplasia olfactogenitalis of De Morsier; familial hypogonadism with anosmia
Parent terms: is a hypogonadotropic hypogonadism; is a syndrome; is a genetic disease; is a 46, XY Disorders of Sex Development
Child terms with annotated genes: hypogonadotropic hypogonadism 4 with or without anosmia (1); hypogonadotropic hypogonadism 2 with or without anosmia (2); hypogonadotropic hypogonadism 3 with or without anosmia (1); Hypogonadotropic Hypogonadism and Anosmia, Autosomal Dominant (1)
